Organism: Homo sapiens
Source: DisGeNET, curated associations
Class: Injury or Poisoning

Associated genes (11):
- HLA-DPB1 (major histocompatibility complex, class II, DP beta 1): score 0.50; CTD, ORPHANET; 7 papers
- TGFB1 (transforming growth factor beta 1): score 0.31; CTD; 2 papers
- TNF (tumor necrosis factor): score 0.31; CTD; 4 papers
- BTNL2 (butyrophilin like 2): score 0.31; CTD; 1 papers
- CD28 (CD28 molecule): score 0.30; CTD; 1 papers
- ACE (angiotensin I converting enzyme): score 0.30; CTD; 1 papers
- GCLM (glutamate-cysteine ligase modifier subunit): score 0.30; CTD; 1 papers
- HLA-DPB2 (major histocompatibility complex, class II, DP beta 2 (pseudogene)): score 0.30; CTD; 1 papers
- HLA-DRB1 (major histocompatibility complex, class II, DR beta 1): score 0.30; CTD; 2 papers
- IL2RA (interleukin 2 receptor subunit alpha): score 0.30; CTD; 1 papers
- IL6 (interleukin 6): score 0.30; CTD; 1 papers

Disease: Berylliosis
UMLS: C0005138
